Organism: Homo sapiens
Source: Harmonizome dataset GeneRIF Biological Term Annotations
Set type: biological term
Association: gene-biological term associations from literature-supported statements describing functions of genes
Measurement: association by literature curation

Genes (13):
- APOE (apolipoprotein E)
- CALCA (calcitonin related polypeptide alpha)
- EDN1 (endothelin 1)
- GSTM1 (glutathione S-transferase mu 1)
- HRAS (HRas proto-oncogene, GTPase)
- IL7R (interleukin 7 receptor)
- MIR192 (microRNA 192)
- MMP9 (matrix metallopeptidase 9)
- MT-ND1 (mitochondrially encoded NADH dehydrogenase 1)
- OXTR (oxytocin receptor)
- SCGB1A1 (secretoglobin family 1A member 1)
- SLC6A4 (solute carrier family 6 member 4)
- TF (transferrin)

Gene list: inhalation
